NCIH1876
Homo sapiens, Harmonizome dataset CCLE Cell Line Gene Mutation Profiles

disease: carcinoma; classic small cell lung cancer (lung primary) (Cell Line Ontology, CLO_0008027)

Set type: cell line
Association: gene-cell line associations by mutation of gene in cell line
Measurement: gene mutation by hybrid capture sequencing

Genes (115):
GRIA3, ALPK2, TMEM123, AXIN1, PMS1, DLC1, ASTN1, MAML2, CYCS, ADAMTS20, FLI1, TPO, LRP2, SOX2, DLL4, EP300, NRK, LRP1B, MLLT3, STK31, ILK, EPHA4, PRKAA2, ETV1, STK26,
BRSK1, MAF, ADAM28, RB1, RAPGEF2, CRYBG1, IRAK2, NCAM1, SP140, TCEA1, DPYD, CDK11B, CNTRL, ACACA, VEGFC, FBXW7, GRAMD1B, DDR2, CHD5, ACOXL, TMEM74, TBCK, AXL, RBPJ, MAP3K1,
TRIM33, MCM3AP-AS1, BCR, MTUS2, HNF1A, MAP2K6, PRKCA, AKAP12, CXCL12, GUCY2C, ITPR2, TENM1, UNC13C, CNTN6, EPHA6, CSMD3, GSDME, HSP90B1, CEP43, KALRN, FN1, NFATC1, TRIM36, OBSCN, CREBBP,
ADAM29, NLRP1, NPR1, CLTCL1, ROCK1, CLPTM1L, PIP4K2A, TTN, MAP3K14, MAML3, EXT1, NEDD9, TFR2, PIK3C2G, PCDH15, NR1H2, EDN1, TXK, ADGRG4, ADAM17, CIT, ATP13A5, NCOA3, HEPH, PTPRT,
CASK, NEK3, PAX3, STKLD1, PRKDC, TAF1L, CHD1, IL21R, NUP214, EDNRB, TRRAP, KMT2C, MECOM, LCP1, TP53
